Organism: Drosophila melanogaster
Source: Gene Ontology annotations
Aspect: biological process
Evidence codes: IBA biological aspect of ancestor; IDA direct assay; IEA electronic annotation; IMP mutant phenotype; ISS sequence or structural similarity

Genes annotated directly (12):
- CG11893 (uncharacterized protein): involved in, IMP PMID:36003262
- CG13658 (uncharacterized protein): involved in, IMP PMID:36003262
- CG13659 (uncharacterized protein): involved in, IMP PMID:36003262
- CG31300 (uncharacterized protein): involved in, IMP PMID:36003262
- Cyp18a1 (Cytochrome P450 18a1): involved in, IBA
- Cyt-b5 (Cytochrome b5): involved in, IMP PMID:21279680
- phtm (phantom): involved in, IBA
- ss (spineless): involved in, IEA
- St1 (Sulfotransferase 1): involved in, IDA PMID:18256476
- St3 (Sulfotransferase 3): involved in, IDA PMID:18256476
- St4 (Sulfotransferase 4): involved in, IDA PMID:18256476
- Ugt36E1 (UDP-glycosyltransferase family 36 member E1): involved in, ISS

Further genes annotated to more specific terms (7):
Cyp6a8 Cyp6g1 Cyp6w1 Cyp6v1 Cyp6t1 Cyp6t3 Cyp6g2

GO term: xenobiotic metabolic process
The chemical reactions and pathways involving a xenobiotic compound, a compound foreign to the organism exposed to it. It may be synthesized by another organism (like ampicilin) or it can be a synthetic chemical.
Identifier: GO:0006805
Synonyms: xenobiotic metabolism
Parent terms: is a metabolic process; part of cellular response to xenobiotic stimulus
Child terms with annotated genes: insecticide metabolic process (7); xenobiotic catabolic process (6)
